# Tissue expression cluster 35: Non-specific - Mixed function

Organism: Homo sapiens
Source: Human Protein Atlas

Genes (212):
ABCA8, ABLIM1, ACOT9, ACTC1, ACTR8, ADAMTS7, ADCY5, ADCY6, AGK, ALKBH7, ANKRD1, ANKRD39, ASAH1, ASTN2, ATAD1, ATP11A, ATP13A3, B3GALNT1, B3GALT2, B3GLCT, BDNF, BMP10, C14orf180, C1orf105, C8orf88,
CALU, CASQ2, CCDC141, CCND2, CDH19, CDH2, CDIN1, CEP83, CFAP20, CHRFAM7A, CHRM2, CHRNE, CLGN, COMMD1, CORIN, CRIP2, CRIP3, CRYM, CSDC2, CTAG2, DAND5, DELE1, DIRAS1, DKK3, DNAJB4,
DPY19L2, DPYSL4, ENOX2, ERCC1, EXOC6B, EXOG, F8, FBH1, FGF12, FGF18, FHL2, FHOD3, FITM2, FRMD5, FUNDC1, GALNT16, GHRH, GJA3, GLRX2, GNG8, GPR22, GPR3, GSG1L, GSN, GUCY1A1,
GXYLT2, H2AC15, HACD1, HCN4, HECW2, HEG1, HMOX2, HTRA3, IGSF5, INSYN1, ITGA9, ITGAV, KCNIP2, KLHL7, KRABD3, LAMB2, LCLAT1, LDLRAD2, LGALS8, LMAN1L, LOC128706666, LRRC10, LRRC49, LYNX1, MGAT5,
MT1HL1, MTUS2, MYBPC3, MYBPHL, MYH6, MYL4, MYL7, MYZAP, NALF2, NAV2, NCAM1, NDRG4, NEBL, NEK7, NES, NHLRC2, NIBAN1, NKX2-5, NKX2-6, NPPA, NPPB, NT5DC2, NTMT2, NTN1, NUBPL,
OPN5, OXCT1, P2RX3, PACS1, PAM, PCDHGA3, PCOLCE, PDE1C, PDE3A, PDZD2, PGAP4, PI16, PKD1L2, PKIG, PKP2, PLA2G5, PLCXD3, PLEKHA3, PLN, POPDC2, PPFIBP1, PPIL1, PPM1K, PPP1R13B, PPP1R1C,
PRKAG2, PRKAR1A, PTDSS1, PXDNL, PYGB, QRFPR, RAB9B, RABGAP1L, RARB, RBM20, RBPMS2, RD3L, REXO2, RGS6, RNF207, RTL8C, RXYLT1, RYR2, SBK2, SBK3, SCMH1, SCN5A, SEMA5B, SGSM1, SHD,
SIPA1L2, SLC16A7, SLC27A6, SLC4A3, SLC8A1, SMIM1, SNRPN, SORBS2, SPHKAP, ST8SIA2, STAT4, TANGO2, TBX20, TBX5, TEAD2, TECRL, TENM2, TMEM126B, TMEM127, TMEM185A, TMEM67, TMEM71, TMX4, TNNI3, TNNI3K,
TNNT2, TRIOBP, TSPAN18, TUBA3D, TUBA3E, USP46, VSTM2L, WASHC2A, WWC3, XPR1, ZNF208, ZNF415
